Gene set: PMC5336163 F8
Species: Homo sapiens
Database: Enrichr library PFOCR Pathways 2023
Study: PMC5336163
Set type: genes read from a pathway figure of a published paper
Resource: https://pfocr.wikipathways.org/

Genes (9):
TAB1, TRAF6, JAK1, STAB2, IRAK1, JAK2, SOCS3, TLR4, MYD88
